# Elevated circulating glucosylsphingosine concentration

Organism: Homo sapiens
Source: Human Phenotype Ontology gene annotations

Concentration of D-glucosylsphingosine in the blood circulation above the upper limit of normal.

Genes with this phenotype in their diseases (2):
- GBA1 (glucosylceramidase beta 1): Gaucher disease type I (OMIM:230800, 64/64); Gaucher disease-ophthalmoplegia-cardiovascular calcification syndrome (ORPHA:2072, frequent)
- PSAP (prosaposin): Atypical Gaucher disease due to saposin C deficiency (ORPHA:309252, frequent)

Identifier: HP:6001185
Parent terms: is a Abnormal circulating carbohydrate concentration
